PRPK
Homo sapiens, Harmonizome dataset Kinase Library Serine Threonine Kinome Atlas

TP53 regulating kinase.  (NCBI Entrez Gene Database, 112858)

Set type: kinase
Association: substrate-kinase associations from high-thorughput phosphoproteomics data
Measurement: protein phosphorylation by PSPA

Genes (100):
- SPN (sialophorin)
- NOS1AP (nitric oxide synthase 1 adaptor protein)
- KMT2A (lysine methyltransferase 2A)
- ARHGAP30 (Rho GTPase activating protein 30)
- MCM6 (minichromosome maintenance complex component 6)
- PDLIM7 (PDZ and LIM domain 7)
- SON (SON DNA and RNA binding protein)
- HEATR6 (HEAT repeat containing 6)
- CHAMP1 (chromosome alignment maintaining phosphoprotein 1)
- SACK1G (scaffolding CK1 anchoring protein G)
- NPM1 (nucleophosmin 1)
- RBMX (RNA binding motif protein X-linked)
- TOMM70 (translocase of outer mitochondrial membrane 70)
- HAUS6 (HAUS augmin like complex subunit 6)
- SDK2 (sidekick cell adhesion molecule 2)
- MYO1F (myosin IF)
- ADH4 (alcohol dehydrogenase 4 (class II), pi polypeptide)
- BRF1 (BRF1 general transcription factor IIIB subunit)
- CDK13 (cyclin dependent kinase 13)
- CDK16 (cyclin dependent kinase 16)
- LARP4 (La ribonucleoprotein 4)
- TRIM44 (TRIM family member 44)
- CIT (citron rho-interacting serine/threonine kinase)
- TNFRSF4 (TNF receptor superfamily member 4)
- AKAP12 (A-kinase anchoring protein 12)
- PHRF1 (PHD and ring finger domains 1)
- TAF15 (TATA-box binding protein associated factor 15)
- PAF1 (PAF1 component of Paf1/RNA polymerase II complex)
- DTD1 (D-aminoacyl-tRNA deacylase 1)
- SLC2A1 (solute carrier family 2 member 1)
- AHNAK2 (AHNAK nucleoprotein 2)
- CCER1 (coiled-coil glutamate rich protein 1)
- PRRC2C (proline rich coiled-coil 2C)
- ARVCF (ARVCF delta catenin family member)
- YIPF2 (Yip1 domain family member 2)
- MDC1 (mediator of DNA damage checkpoint 1)
- ANAPC15 (anaphase promoting complex subunit 15)
- SRXN1 (sulfiredoxin 1)
- ANKRD13D (ankyrin repeat domain 13D)
- MECP2 (methyl-CpG binding protein 2)
- KIAA0232 (KIAA0232)
- TRIM65 (tripartite motif containing 65)
- SIN3B (SIN3 transcription regulator family member B)
- RNF40 (ring finger protein 40)
- PLEKHA7 (pleckstrin homology domain containing A7)
- DMXL2 (Dmx like 2)
- RANBP2 (RAN binding protein 2)
- HDGFL2 (HDGF like 2)
- CCNT1 (cyclin T1)
- RALGAPB (Ral GTPase activating protein non-catalytic subunit beta)
- MAP1S (microtubule associated protein 1S)
- MAP7 (microtubule associated protein 7)
- MRPL15 (mitochondrial ribosomal protein L15)
- DVL3 (dishevelled segment polarity protein 3)
- CNOT12 (CCR4-NOT transcription complex subunit 12)
- SPIRE2 (spire type actin nucleation factor 2)
- ZC3H18 (zinc finger CCCH-type containing 18)
- RBMXL1 (RBMX like 1)
- SRRM2 (serine/arginine repetitive matrix 2)
- TMEM132D (transmembrane protein 132D)
- RPA1 (replication protein A1)
- STIM1 (stromal interaction molecule 1)
- HNRNPL (heterogeneous nuclear ribonucleoprotein L)
- CAMSAP1 (calmodulin regulated spectrin associated protein 1)
- ILF3 (interleukin enhancer binding factor 3)
- NOTCH2 (notch receptor 2)
- ARCN1 (archain 1 coat protein complex I subunit delta)
- TCAP (titin-cap)
- RIF1 (replication timing regulatory factor 1)
- NSMCE3 (NSE3 component of SMC5/6 complex)
- HNRNPA0 (heterogeneous nuclear ribonucleoprotein A0)
- PWP1 (PWP1 homolog, endonuclein)
- FXR2 (FMR1 autosomal homolog 2)
- KIFC3 (kinesin family member C3)
- CCDC50 (coiled-coil domain containing 50)
- SLTM (SAFB like transcription modulator)
- KCNK10 (potassium two pore domain channel subfamily K member 10)
- TSC1 (TSC complex subunit 1)
- HNRNPH1 (heterogeneous nuclear ribonucleoprotein H1)
- HNRNPH3 (heterogeneous nuclear ribonucleoprotein H3)
- HNRNPH2 (heterogeneous nuclear ribonucleoprotein H2)
- NEFM (neurofilament medium chain)
- GIT1 (GIT ArfGAP 1)
- SMC4 (structural maintenance of chromosomes 4)
- VASH2 (vasohibin 2)
- ANK2 (ankyrin 2)
- TNS2 (tensin 2)
- EIF3B (eukaryotic translation initiation factor 3 subunit B)
- SZT2 (SZT2 subunit of KICSTOR complex)
- LRATD2 (LRAT domain containing 2)
- CREM (cAMP responsive element modulator)
- BAG6 (BAG cochaperone 6)
- SUN2 (Sad1 and UNC84 domain containing 2)
- DDX1 (DEAD-box helicase 1)
- ZNF217 (zinc finger protein 217)
- TNRC18 (trinucleotide repeat containing 18)
- CTNND1 (catenin delta 1)
- PURB (purine rich element binding protein B)
- NONO (non-POU domain containing octamer binding)
- MAP2K5 (mitogen-activated protein kinase kinase 5)
